Organism: Homo sapiens
Source: ChEA3, GTEx co-expression library
Content: the 300 genes whose expression follows the factor's most closely across GTEx samples

Co-expressed genes (300):
POLR1G, DHX33, NOP14, UQCC4, TIMM8A, METTL2A, MARS2, PPAN, RPUSD2, PALB2, WDR4, UTP15, NUFIP1, WDR43, TWNK, WDR12, BYSL, PPAT, POMK, SEH1L, MRM2, ZNF770, TSR1, COA7, POP1,
NIFK, WDR89, KICS2, EXOSC2, SMG1P6, ABRAXAS2, NOL11, PDF, NOP16, YARS2, TRMT10C, ABCE1, GRWD1, ZNF324B, ZBTB24, ANAPC1, PRPF4, WDR3, TRIAP1, NAA15, PUS7, MAK16, LEO1, METTL2B, GTF3C4,
AIRIM, MED6, ZNF530, POP7, BMS1, PGAM5, ZNF485, ZNF416, SLC9A7, ZBED4, ZNF805, GEMIN2, MED1, KRR1, UCK2, TGS1, DCUN1D5, VTA1, CHAMP1, GTPBP4, NIP7, SPTY2D1, MIX23, PMS2, BOLA2,
ZNF584, CCT6A, DKC1, CSNK2A1, TIGD5, FBXO22, NOLC1, EXOSC5, L2HGDH, ZSCAN22, RPP40, RBBP5, RPL7L1, TRMT6, PTRH2, PINX1, WDR36, KNOP1, EXOSC6, PGBD4, NAT10, RAMAC, GAR1, NOL10, RRP1,
MRTO4, TRMT61B, PAICS, ALKBH2, TFB2M, PARG, RRP9, RNASEH1, MRPL4, PARS2, UTP14A, DDX28, TAF4B, MRPL9, PA2G4, URB2, SNHG21, GLMN, NANP, AFG2B, FASTKD3, SIKE1, C1QBP, PRMT5, SERBP1,
DHX37, POLR1B, NOM1, PDE12, ZBTB6, SMG8, RAD23B, NDC1, UQCC3, ZNG1E, ALG10, CHAC2, GTF2H3, NOC3L, KTN1-AS1, MRPS2, CCNF, RPF2, FARSB, GATC, NIF3L1, NUDT19, HGH1, EIF5A, HAUS2,
ZNF77, PET117, PHF5A, GPN2, GET4, ZNF778, PSME3, SHQ1, C5orf22, ZNF773, TIMM29, GNL3, ALG10B, RIOK2, NSUN2, SRFBP1, WDR74, EIF2S1, MRPL37, EXOSC7, PSMD14, AP4E1, YRDC, POLR1C, NKAPD1,
DLEU1, NUP37, ALG11, NARS2, GPATCH4, ABCF2, BNIP1, RRS1, TNPO3, POLR1F, ZBTB33, SNRPD1, BRCC3, PSMB2, DPH2, MRPS30, EPRS1, DNAJC9, RINT1, FAM133B, GTPBP10, MRPL44, NIPA2, GUF1, FAM86C1P,
POLE3, DENR, LCMT2, ZC3H15, KTI12, TIPRL, POLR1A, ZNF283, MFAP1, GNL3L, MRPL3, MRPL58, EARS2, RSL1D1, MTERF1, GPN1, LTV1, DNAAF2, RRM1, SNRPE, TMEM186, PNO1, EIF3I, CENPBD1P, ZNF543,
RPS17, UTP3, UTP4, PUS7L, POLR3B, PTCD2, EMG1, APOOL, CNOT7, G3BP1, PRCC, NOP9, IARS1, ZW10, GARS1, PRMT3, INTS5, ZNF84, REXO4, STOML2, RNF6, CDC23, EFTUD2, GPHRB, MMAA,
KBTBD4, NHP2, SART3, GNL2, ZNF26, FASTKD2, IMP3, METTL13, DCAF13, CSTF1, FBXL18, FIGNL1, ZNF134, CRKL, POLR3K, ANKRD33B, UBQLN1, FANCB, NOP2, NLN, UCHL5, OLA1, PDCD11, SLX4IP, EIF2S2,
SCFD2, UTP25, SRP72, PES1, RRP1B, RRP15, FARSA, EIF1AD, FEN1, NAA25, BLOC1S4, TOMM22, ZUP1, BORA, LDHA, PUS3, NOC2L, MRPS16, UFSP1, ZNF79, RUMY2, PRPF18, MED31, SNORA62, LSM12

Transcription factor: ZNF749 (zinc finger protein 749)
